Disease: degenerative disc disease
Species: Drosophila melanogaster
Database: Alliance of Genome Resources disease annotations
Description: A bone deterioration disease that has material basis in gradual dehydration and tears located in intervertebral disc.
Identifier: DOID:90
Synonyms: degenerative intervertebral disc; degenerative intervertebral disk; Disc Degeneration; Disc Degradation; Disk Degeneration; Disk Degradation
Parent terms: is a bone deterioration disease
Evidence codes: IEA electronic annotation

Associated genes (11):
- Atg6 (Autophagy-related 6): marker via orthology, IEA based on Becn1 (Rno)
- Atg7 (Autophagy-related 7): implicated via orthology, IEA based on Atg7 (Rno)
- Crk (Crk oncogene): marker via orthology, IEA based on Crk (Rno)
- fne (found in neurons): marker via orthology, IEA based on ELAVL1 (Hsa), Elavl1 (Rno)
- gskt (gasket): marker via orthology, IEA based on GSK3B (Hsa)
- kay (kayak): marker via orthology, IEA based on Fos (Rno)
- mfas (midline fasciclin): marker via orthology, IEA based on POSTN (Hsa), Postn (Rno)
- sgg (shaggy): marker via orthology, IEA based on GSK3B (Hsa)
- sima (similar): marker via orthology, IEA based on Hif1a (Rno)
- stl (stall): marker via orthology, IEA based on Adamts4 (Rno), Adamts5 (Rno)
- Timp (Tissue inhibitor of metalloproteases): implicated via orthology, IEA based on Timp1 (Rno)
